# volumetric

Organism: Homo sapiens
Source: Harmonizome dataset GeneRIF Biological Term Annotations
Set type: biological term
Association: gene-biological term associations from literature-supported statements describing functions of genes
Measurement: association by literature curation

Genes (18):
EGFR, PCM1, NRG1, ITGAV, NR3C1, PROC, COMT, LRP5, CLU, KNL1, IL1RN, SHOX, DTNBP1, TNFSF11, APOE, CNNM2, MAOA, ALDH5A1
